# ZNF263

Organism: Homo sapiens
Source: Enrichr library BioPlex 2017
Set type: proteins that physically interact with the named protein or belong to its complex
Resource: http://bioplex.hms.harvard.edu/

Genes (56):
- TRIM37 (tripartite motif containing 37)
- CENPB (centromere protein B)
- KLHL21 (kelch like family member 21)
- COP1 (COP1 E3 ubiquitin ligase)
- CUL7 (cullin 7)
- KIF7 (kinesin family member 7)
- ARIH1 (ariadne RBR E3 ubiquitin protein ligase 1)
- FTL (ferritin light chain)
- ASCC3 (activating signal cointegrator 1 complex subunit 3)
- LENG8 (leukocyte receptor cluster member 8)
- LTBP4 (latent transforming growth factor beta binding protein 4)
- ZNF24 (zinc finger protein 24)
- VPS39 (VPS39 subunit of HOPS complex)
- MRPS24 (mitochondrial ribosomal protein S24)
- ZNF687 (zinc finger protein 687)
- ANKHD1 (ankyrin repeat and KH domain containing 1)
- FBXO11 (F-box protein 11)
- MTMR4 (myotubularin related protein 4)
- RAD18 (RAD18 E3 ubiquitin protein ligase)
- MTHFR (methylenetetrahydrofolate reductase)
- MTCL1 (microtubule crosslinking factor 1)
- NKTR (natural killer cell triggering receptor)
- ZKSCAN8 (zinc finger with KRAB and SCAN domains 8)
- SIRT1 (sirtuin 1)
- ZNF397 (zinc finger protein 397)
- SCAND1 (SCAN domain containing 1)
- USP9X (ubiquitin specific peptidase 9 X-linked)
- MTCL2 (microtubule crosslinking factor 2)
- PPP2R2D (protein phosphatase 2 regulatory subunit Bdelta)
- TRAF7 (TNF receptor associated factor 7)
- TWNK (twinkle mtDNA helicase)
- ZNF444 (zinc finger protein 444)
- ANKRD52 (ankyrin repeat domain 52)
- PPP1R12A (protein phosphatase 1 regulatory subunit 12A)
- TOPORS (TOP1 binding arginine/serine rich protein, E3 ubiquitin ligase)
- NFX1 (nuclear transcription factor, X-box binding 1)
- THNSL1 (threonine synthase like 1)
- ZNF445 (zinc finger protein 445)
- ARK2N (arkadia (RNF111) N-terminal like PKA signaling regulator 2N)
- PPM1G (protein phosphatase, Mg2+/Mn2+ dependent 1G)
- ZMYM6 (zinc finger MYM-type containing 6)
- AHCYL1 (adenosylhomocysteinase like 1)
- MRPS5 (mitochondrial ribosomal protein S5)
- ZSCAN20 (zinc finger and SCAN domain containing 20)
- ANKRD17 (ankyrin repeat domain 17)
- DCAF1 (DDB1 and CUL4 associated factor 1)
- FBXW8 (F-box and WD repeat domain containing 8)
- MRPS35 (mitochondrial ribosomal protein S35)
- VPS11 (VPS11 core subunit of CORVET and HOPS complexes)
- ZNF446 (zinc finger protein 446)
- RPS27A (ribosomal protein S27a)
- ZMYM2 (zinc finger MYM-type containing 2)
- SCRIB (scribble planar cell polarity protein)
- TRIM41 (tripartite motif containing 41)
- ZNF232 (zinc finger protein 232)
- AHCYL2 (adenosylhomocysteinase like 2)
